ethanolamine-phosphate phospho-lyase activity
Mus musculus, Gene Ontology annotations

Catalysis of the reaction: H2O + phosphoethanolamine = acetaldehyde + NH4 + phosphate.

Identifier: GO:0050459
Parent terms: is a carbon-oxygen lyase activity, acting on phosphates
Aspect: molecular function
Evidence codes: IBA biological aspect of ancestor; IEA electronic annotation; ISO sequence orthology

Genes annotated directly (1):
- Etnppl (ethanolamine phosphate phospholyase): enables, IEA; IBA; ISO
